# rno-miR-3571

Organism: Rattus norvegicus
Source: miRDB v6.0
Method: targets predicted by MirTarget, scored from 50 to 100; a score above 80 is most likely real

Predicted targets, score 80 to 90 (65):
- Acsbg1 (acyl-CoA synthetase bubblegum family member 1)
- Afdn (afadin, adherens junction formation factor)
- Aftph (aftiphilin)
- Ankib1 (ankyrin repeat and IBR domain containing 1)
- Ankrd17 (ankyrin repeat domain 17)
- Arhgap24 (Rho GTPase activating protein 24)
- Arhgef37 (Rho guanine nucleotide exchange factor 37)
- Aspn (asporin)
- Brms1l (BRMS1 like transcriptional repressor)
- Calu (calumenin)
- Canx (calnexin)
- Cdk19 (cyclin-dependent kinase 19)
- Cnih1 (cornichon family member 1)
- Cry2 (cryptochrome circadian regulator 2)
- Dph3 (diphthamide biosynthesis 3)
- Eif1ax (eukaryotic translation initiation factor 1A, X-linked)
- Fam120a (family with sequence similarity 120 member A)
- Fam120b (family with sequence similarity 120 member B)
- Golga3 (golgin A3)
- Grb2 (growth factor receptor bound protein 2)
- Grip1 (glutamate receptor interacting protein 1)
- Gripap1 (GRIP1 associated protein 1)
- Hmcn1 (hemicentin 1)
- Ikzf5 (IKAROS family zinc finger 5)
- Insr (insulin receptor)
- Ipp (intracisternal A particle-promoted polypeptide)
- Iws1 (interacts with SUPT6H, CTD assembly factor 1)
- Kcnh5 (potassium voltage-gated channel subfamily H member 5)
- Kdm4a (lysine demethylase 4A)
- Khdrbs1 (KH RNA binding domain containing, signal transduction associated 1)
- Khdrbs2 (KH RNA binding domain containing, signal transduction associated 2)
- Kif3c (kinesin family member 3C)
- Matr3 (matrin 3)
- Med24 (mediator complex subunit 24)
- Mgat4a (alpha-1,3-mannosyl-glycoprotein 4-beta-N-acetylglucosaminyltransferase A)
- Mpeg1 (macrophage expressed 1)
- Nap1l2 (nucleosome assembly protein 1-like 2)
- Nap1l3 (nucleosome assembly protein 1-like 3)
- Neurod6 (neuronal differentiation 6)
- Nfib (nuclear factor I/B)
- Nifk (nucleolar protein interacting with the FHA domain of MKI67)
- Nr3c1 (nuclear receptor subfamily 3, group C, member 1)
- Oas3 (2'-5'-oligoadenylate synthetase 3)
- Oprk1 (opioid receptor, kappa 1)
- Pde7a (phosphodiesterase 7A)
- Pigs (phosphatidylinositol glycan anchor biosynthesis, class S)
- Plppr5 (phospholipid phosphatase related 5)
- Pot1 (protection of telomeres 1)
- Prpf38b (pre-mRNA processing factor 38B)
- Rabgap1 (RAB GTPase activating protein 1)
- Rbm39 (RNA binding motif protein 39)
- Rnf139 (ring finger protein 139)
- Sbk2 (SH3 domain binding kinase family, member 2)
- Scg2 (secretogranin II)
- Slc25a46 (solute carrier family 25, member 46)
- Slc7a6os (solute carrier family 7, member 6 opposite strand)
- Stard13 (StAR-related lipid transfer domain containing 13)
- Tent4b (terminal nucleotidyltransferase 4B)
- Tmem35a (transmembrane protein 35A)
- Tp53inp2 (tumor protein p53 inducible nuclear protein 2)
- Trhde (thyrotropin-releasing hormone degrading enzyme)
- Ube2d1 (ubiquitin-conjugating enzyme E2D 1)
- Usp42 (ubiquitin specific peptidase 42)
- Virma (vir like m6A methyltransferase associated)
- Zbtb14 (zinc finger and BTB domain containing 14)

Predicted targets, score 90 to 100 (37):
Acot4, Acvr1b, Ahctf1, Bcl6, Bmp5, Commd2, Csnk1g3, Cul1, Elavl4, Fbxo31, Ffar4, Gxylt1, Hs6st2, Kel, Klra1, Lsm14a, Med14, Mettl9, Mylk, Nfil3, Nus1, Pacsin3, Pigbos1, Prom1, Ptgfrn,
Ranbp2, Raph1, Rnf19a, Robo3, Rpn1, Slf2, Snrk, Stx11, Stx1b, Tnrc6b, Ube4a, Zc3h7b
